Organism: Homo sapiens
Source: Enrichr library Rummagene signatures
Set type: gene sets mined from supplementary tables of open-access papers
Resource: https://rummagene.com/

Labelled down (326):
EXO5, HMBS, PAMR1, B4GALNT4, RAB34, ERP27, MSS51, KIF6, VSTM5, PCDHGB5, RHOXF1, TMEM106C, ADAM8, SCN7A, SHC4, GPR61, FAM20A, LRRC28, TNXB, HYI, VHL, BUB1B-PAK6, LRAT, LRIT3, AP3S2,
DTD2, DPH6, ITGA10, THY1, VAX1, GATAD1, KMT5A, NANOGP8, GSTM3, MED28, GCH1, NAGPA, PGBD1, FANCG, DNAH6, HAGHL, TNXA, MTERF4, TPP1, GNG5, TNS2, PROM1, PSMG4, IGSF10, FNTB,
ETV4, F2RL2, DNAJC10, PCDH17, ZFP36L1, EMB, AKR1C4, FUCA2, ACSM3, RABL2A, ZNF629, PROS1, RILP, NEK3, TSPAN11, LAMA4, KCNMB2, HLX, GEM, LRRIQ3, ERICH1, RPL9, TRDMT1, MTHFD2L, FLRT2,
ODAD3, ZNF595, HYDIN, CCDC62, ZWILCH, CTSC, ZNF726, TLR6, RPL22, AS3MT, LVRN, EPSTI1, HLA-DOA, LUC7L2, ABCD1, ZNF846, ZNF780A, RTEL1, ADAMTSL1, TRAF4, HRH2, KIF23, RUMY4, MAP1LC3B2, PLD2,
POLR3G, ODF2L, PRCD, SLC22A17, CCNB3, CA13, SLC5A8, PPT2, FREM2, SLFN11, TMEM150A, DSC3, PPIL3, ZNF90, HEMK1, ADAMTS15, DYNLT5, GAS2L2, GSTM5, GNG5B, GPX7, LY6G5C, ZFAND4, FAM151B, PGBD2,
MED21, MPV17L2, PPIC, ZNF732, ALDH1A2, SPATA6L, EPB41L4A, DUSP18, CDON, RHBDL1, TATDN3, ZNF490, CORT, MAP1LC3B, ANAPC10, CYP20A1, ZNF395, TNFRSF19, CHTF18, ADAMTSL4, CSAD, ZNF117, POLR3F, NANOG, AKR1C2,
JTB, TREML2, BAIAP3, FGD3, AKR1C3, PJVK, CDH3, ZNF284, SPESP1, MAP3K6, CFAP92, C1D, EPHB1, CFAP74, NIT2, SLC35E2B, FAH, SNAP23, PLEKHA5, ATG10, KBTBD12, MXRA8, VSIG1, GREM1, STRADA,
INKA1, LACTB2, AASDH, GUCA1B, QTGAL, ZNRD2, CD276, EOGT, PLCB3, POC5, AKR1C1, SLC7A4, CHURC1-FNTB, PNP, CFAP46, CPAP, SIVA1, CLMP, B3GNT4, TTN, ZNF235, PIGV, SLC35E2A, ZNF708, AGBL1,
DVL2, FGF7, RNF43, IFT38, SLC22A14, TEK, WFDC2, LTO1, MAP1LC3A, YES1, C5AR1, ARHGAP15, POMK, SLC35C1, PDE8A, RIN3, TYW2, C1QTNF2, PRKCQ, PPFIBP2, PTGS1, ZNF716, CRYBG3, SLC50A1, RIOX2,
YDJC, CMC2, ZNF221, NABP1, UNC13B, DUS3L, PHF11, NAALAD2, SLC35G2, HCN4, XYLB, B3GALT4, ARL10, GSTM1, RRH, GRIK1, METRN, CKMT1B, CYB5D1, ZNF718, ACOT11, PDZD7, ZNF728, MREG, CKMT1A,
ATP5MC3, SHISA7, DRC2, GHDC, WDR55, RPP40, PHOSPHO2, DBNDD2, FANCM, GLB1L, ZFP37, VIP, SPAG4, DSN1, RIOX1, EFHB, LRRC17, NDN, PLK3, COL6A3, SCPEP1, ADGRF3, ASB1, DNAH12, KLHL1,
CDH9, KLHL41, SLC22A13, USE1, CRABP2, DUT, RUMY2, SLC4A5, C1S, MAFK, DDA1, NANOGP1, FAR2, CDKAL1, ADRA1B, DEPDC1B, RUMY3, GNB3, TM7SF2, LEKR1, MRPS25, TTC23L, RNF227, NGDN, RUMY1,
CBLN4, PCGF3, SLC39A8, PHF7, CCDC88B, SLC35F4, NEDD4, HENMT1, PAK6, RABL2B, LIPT1, METTL4, SGK2, TH, SLX4IP, ZNF880, USP40, AKR1E2, SLFN13, SLC30A6, CDH1, ATP6V1G1, SUV39H2, KLHL17, TRIM56,
HTR5A

Set: PMC7668098-pnas.2011884117.sd12.xlsx-downregulated DE genes-GABA RNA Ch-down-DE Genes
Study: PMC7668098
